Organism: Mus musculus
Source: Gene Ontology annotations
Aspect: biological process
Evidence codes: ISO sequence orthology

Genes annotated directly (1):
- Setmar (SET domain without mariner transposase fusion): involved in, ISO

Further genes annotated to more specific terms (74):
Hus1b, Foxo4, Prkdc, Dgkz, Wac, Nae1, Dtl, Atm, Msh2, Plk1, Rpa2, Cdkn1a, Creb3l1, Tipin, Ccnd1, Sde2, Babam2, Trim39, Atf2, Fbxo31, Taok1, Muc1, Brcc3, Zfp830, Ticrr,
Mre11a, Abraxas1, Nop53, Brca1, Clspn, Triap1, Cdk1, Ccng1, Eme1, Syf2, Topbp1, Timeless, Rad9b, Trp53, Rps27l, Taok2, Foxn3, Rad9a, Brcc3dc, Ier3, Chek2, Mbtps1, Brsk1, Gigyf2, Mus81,
Chek1, Nek11, Taok3, Blm, Tsnax, Hus1, Eme2, Fancd2, Rint1, Mbd4, D7Ertd443e, Fzr1, Rfwd3, Trex1, Babam1, Mbtps2, Rad17, Mrnip, Cdc14b, Uimc1, Donson, Cdk5rap3, Xpc, Nbn

GO term: mitotic DNA integrity checkpoint signaling
A signaling process that controls cell cycle progression in response to changes in DNA structure by monitoring the integrity of the DNA during mitosis. The DNA integrity checkpoint begins with detection of DNA damage, defects in DNA structure or DNA replication, and ends with signal transduction.
Identifier: GO:0044774
Synonyms: intracellular signal transduction involved in mitotic cell cycle G2/M transition decatenation checkpoint; intracellular signal transduction involved in topo II checkpoint; intracellular signal transduction pathway involved in mitotic DNA integrity checkpoint; intracellular signaling cascade involved in mitotic cell cycle G2/M transition decatenation checkpoint; intracellular signaling cascade involved in mitotic DNA integrity checkpoint; intracellular signaling cascade involved in topo II checkpoint
Parent terms: is a mitotic cell cycle checkpoint signaling; is a DNA integrity checkpoint signaling
Child terms with annotated genes: mitotic DNA replication checkpoint signaling (9); mitotic DNA damage checkpoint signaling (73)
